# caffeine resistant

Organism: Caenorhabditis elegans
Source: WormBase phenotype annotations

Animals fail to respond to the concentration of caffeine that elicits a response in control animals. Alternatively, animals require increased concentration or longer exposure to this compound to elicit the response compared to control animals.

Genes whose perturbation gives this phenotype (24):
- cat-2 (Biopterin-dependent aromatic amino acid hydroxylase family profile domain-containing protein;Tyrosine 3-monooxygenase): (allele) WBPaper00050288
- che-3 (Cytoplasmic dynein 2 heavy chain 1): (allele) WB:WBVar00087875
- cyp-35A2 (CYtochrome P450 family): (RNAi) WBPaper00046331; (RNAi) WBPaper00050288
- cyp-35A3 (CYtochrome P450 family): (RNAi) WBPaper00046331
- cyp-35A4 (CYtochrome P450 family): (RNAi) WBPaper00046331; (RNAi) WBPaper00050288
- cyp-35A5 (CYtochrome P450 family): (RNAi) WBPaper00046331
- F48E3.9 (Trichohyalin): (RNAi) WBPaper00050288
- hsp-16.2 (Heat shock protein hsp-16.2;SHSP domain-containing protein): (RNAi) WBPaper00050288
- jkk-1 (Dual specificity mitogen-activated protein kinase kinase jkk-1): (RNAi) WBPaper00050288
- jnk-1 (Stress-activated protein kinase jnk-1): (allele) WBPaper00050288; (RNAi) WBPaper00050288
- K08A8.4 (ncRNA): (allele) WBPaper00050288
- K08A8.8 (ncRNA): (allele) WBPaper00050288
- kgb-1 (GLH-binding kinase 1): (allele) WBPaper00050288; (RNAi) WBPaper00050288
- mek-1 (Dual specificity mitogen-activated protein kinase kinase mek-1): (allele) WBPaper00050288; (RNAi) WBPaper00050288
- mir-5550 (ncRNA): (RNAi) WBPaper00050288
- mlk-1 (Mitogen-activated protein kinase kinase kinase mlk-1): (allele) WBPaper00050288; (RNAi) WBPaper00050288
- osm-3 (Osmotic avoidance abnormal protein 3): (allele) WB:WBVar00087874
- pmk-1 (Mitogen-activated protein kinase pmk-1): (RNAi) WBPaper00050288
- R03G5.6 (2TM domain-containing protein): (RNAi) WBPaper00050288
- scc-2 (Nipped-B-like protein scc-2): (allele) WBPaper00050288
- sek-1 (Dual specificity mitogen-activated protein kinase kinase sek-1): (RNAi) WBPaper00050288
- tir-1 (ADP-ribosyl cyclase/cyclic ADP-ribose hydrolase;NAD(+) hydrolase tir-1;Sterile alpha and TIR motif-containing protein 1): (RNAi) WBPaper00050288
- vhp-1 (Tyrosine-protein phosphatase vhp-1;protein-tyrosine-phosphatase): (RNAi) WBPaper00050288
- Y58A7A.9 (ncRNA): (allele) WBPaper00050288

Identifier: WBPhenotype:0000252
Parent terms: is a drug resistant; is a chemical resistant
